Organism: Homo sapiens
Source: Enrichr library PFOCR Pathways 2023
Set type: genes read from a pathway figure of a published paper
Resource: https://pfocr.wikipathways.org/

Genes (14):
- SELE (selectin E)
- TRADD (TNFRSF1A associated via death domain)
- FADD (Fas associated via death domain)
- TNF (tumor necrosis factor)
- MKKS (MKKS centrosomal shuttling protein)
- AKP3
- FAS (Fas cell surface death receptor)
- JUN (Jun proto-oncogene, AP-1 transcription factor subunit)
- MLKL (mixed lineage kinase domain like pseudokinase)
- LIF (LIF interleukin 6 family cytokine)
- MMP3 (matrix metallopeptidase 3)
- ALPI (alkaline phosphatase, intestinal)
- FOS (Fos proto-oncogene, AP-1 transcription factor subunit)
- ITCH (itchy E3 ubiquitin protein ligase)

Set: PMC6701435 F5
Study: PMC6701435
